Gene set: Telangiectasia
Species: Homo sapiens
Database: Harmonizome dataset DisGeNET Gene-Disease Associations
Link: https://www.disgenet.org/browser/0/1/0/C1868184
Set type: disease
Association: gene-disease associations curated from genetic association studies
Measurement: genetic association by data aggregation from genome-wide association and other genetic association studies

Genes (54):
ACTA2, ACVRL1, ATM, ATR, BMP2, BMPR2, CCM2, CNTF, DDB2, DPM1, ENG, EPHB4, ERCC2, ERCC6, F8, GABRD, GDF2, GSTP1, HFE, HPGDS, KCNAB2, KIT, MRE11, NAGA, PGAP2,
PGAP3, PIGL, PIGO, PIGV, PIGW, PIGY, PIK3CA, PIK3CB, PIK3CD, PIK3CG, PLXNA2, POLD1, POLH, PORCN, PRDM16, PTEN, RECQL4, RERE, RNF213, SKI, SMAD4, SOX18, STING1, TALDO1, TGFB1,
TREX1, UVSSA, XPA, XPC
